# PD228795

Organism: Homo sapiens
Source: Probes & Drugs

Targets (5):
- ALDH1A1 (aldehyde dehydrogenase 1 family member A1): biochemical pActivity 4.65
- HPGD (15-hydroxyprostaglandin dehydrogenase): biochemical pActivity 4.5
- KMT2A (lysine methyltransferase 2A): biochemical pActivity 4.4
- MEN1 (menin 1): biochemical pActivity 4.4
- FFP: biochemical pActivity 4.9
